Set: N-methyltransferase activity (GO:0008170)
Species: Caenorhabditis elegans
Database: WormEnrichr library GO Molecular Function GeneRIF
Set type: genes linked to the term through PubMed papers that mention both

Genes (9):
ash-2 dpy-21 dpy-30 mes-2 mes-4 met-1 pmt-1 set-1 set-2
